# Bone Marrow-cd4-positive, Alpha-Beta T Cell

Organism: Homo sapiens
Source: Enrichr library Tabula Sapiens
Set type: marker genes of a cell type
Resource: https://tabula-sapiens-portal.ds.czbiohub.org/

Genes (100):
B2M, BTG1, CD69, EEF1A1, EEF1B2, EIF1, FAU, FOS, FTL, HLA-B, IL7R, JUN, JUND, MT-ATP6, MT-CO1, MT-CO2, MT-CO3, MT-CYB, MT-ND1, MT-ND2, MT-ND3, MT-ND4, NACA, PABPC1, PTMA,
RACK1, RPL10A, RPL11, RPL12, RPL13A, RPL14, RPL15, RPL18, RPL18A, RPL19, RPL21, RPL23A, RPL26, RPL27, RPL27A, RPL28, RPL29, RPL3, RPL30, RPL31, RPL32, RPL34, RPL35, RPL35A, RPL36,
RPL37, RPL37A, RPL38, RPL39, RPL4, RPL41, RPL5, RPL6, RPL7, RPL7A, RPL8, RPL9, RPLP0, RPLP1, RPLP2, RPS11, RPS13, RPS14, RPS15, RPS15A, RPS16, RPS18, RPS19, RPS2, RPS20,
RPS21, RPS23, RPS24, RPS25, RPS26, RPS27, RPS27A, RPS28, RPS29, RPS3, RPS3A, RPS4X, RPS5, RPS6, RPS7, RPS8, RPS9, RPSA, TMSB10, TMSB4X, TPT1, TSC22D3, TXNIP, UBA52, ZFP36L2
